microRNA set: GLMP
Species: Homo sapiens
Database: miEAA, miRTarBase mature

microRNAs (12):
hsa-miR-124-3p hsa-miR-140-3p hsa-miR-3692-3p hsa-miR-377-5p hsa-miR-3921 hsa-miR-4649-3p hsa-miR-4653-5p hsa-miR-548e-5p hsa-miR-6086 hsa-miR-652-3p hsa-miR-655-5p hsa-miR-7162-3p
